Organism: Schizosaccharomyces pombe
Source: Gene Ontology annotations
Aspect: biological process
Evidence codes: IBA biological aspect of ancestor

Genes annotated directly (1):
- sdj1 (glyoxylase III Sdj1): involved in, IBA

GO term: glyoxal metabolic process
The chemical reactions and pathways involving glyoxal.
Identifier: GO:1903189
Synonyms: glyoxal metabolism
Parent terms: is a aldehyde metabolic process
